GO term: astral microtubule organization
Species: Aspergillus nidulans FGSC A4
Database: Gene Ontology annotations
Description: A process that is carried out at the cellular level which results in the assembly, arrangement of constituent parts, or disassembly of astral microtubules, any of the spindle microtubules that radiate in all directions from the spindle poles.
Identifier: GO:0030953
Synonyms: astral microtubule organisation
Parent terms: is a spindle organization; is a cytoplasmic microtubule organization
Child terms with annotated genes: astral microtubule depolymerization (1)
Aspect: biological process
Evidence codes: IBA biological aspect of ancestor

Genes annotated directly (1):
- ANIA_01424 (uncharacterized protein): involved in, IBA

Further genes annotated to more specific terms (1):
- stu1
